# SA node cell action potential

Organism: Macaca mulatta
Source: Gene Ontology annotations
Aspect: biological process
Evidence codes: IEA electronic annotation

An action potential that occurs in a sinoatrial node cardiac muscle cell.

Genes annotated directly (3):
- HCN4 (hyperpolarization activated cyclic nucleotide gated potassium channel 4): involved in, IEA
- SCN5A (sodium voltage-gated channel alpha subunit 5): involved in, IEA
- SCN3B (sodium voltage-gated channel beta subunit 3): involved in, IEA

Further genes annotated to more specific terms (2):
CACNA1D, KCNA5

Identifier: GO:0086015
Synonyms: SA node cardiac muscle cell action potential; SAN cardiac muscle cell action potential; sinoatrial node cardiac muscle cell action potential
Parent terms: is a cardiac muscle cell action potential; part of SA node cell to atrial cardiac muscle cell signaling
Child terms with annotated genes: membrane depolarization during SA node cell action potential (3); membrane repolarization during SA node cell action potential (1)
